cytosine C-5 DNA demethylase activity
Xenopus tropicalis, Gene Ontology annotations

Catalysis of the reaction: methyl-dCpdG DNA + H2O = dCpdG DNA + methanol. This reaction is the hydrolytic removal of the methyl group on the 5 position of cytosine in DNA.

Identifier: GO:0051747
Synonyms: DNA methyltransferase activity acting on cytosine C-5
Parent terms: is a hydrolase activity; is a DNA demethylase activity
Aspect: molecular function
Evidence codes: IBA biological aspect of ancestor; IEA electronic annotation

Genes annotated directly (1):
- alkbh2 (alkB homolog 2, alpha-ketoglutarate-dependent dioxygenase): enables, IEA; IBA
